DESFLURANE
Homo sapiens, Harmonizome dataset DGIdb Drug Targets 2026

Link: https://dgidb.org/results?searchType=drug&searchTerms=DESFLURANE
Set type: drug
Association: protein-drug associations by data aggregation and curation
Measurement: association by data aggregation

Genes (31):
- RYR1 (ryanodine receptor 1)
- ATP8B3 (ATPase phospholipid transporting 8B3)
- ATP2C1 (ATPase secretory pathway Ca2+ transporting 1)
- ATP5F1D (ATP synthase F1 subunit delta)
- MT-ND1 (mitochondrially encoded NADH dehydrogenase 1)
- KCNK18 (potassium two pore domain channel subfamily K member 18)
- KCNA1 (potassium voltage-gated channel subfamily A member 1)
- CACNA1S (calcium voltage-gated channel subunit alpha1 S)
- GLRA1 (glycine receptor alpha 1)
- KCNK9 (potassium two pore domain channel subfamily K member 9)
- KCNK3 (potassium two pore domain channel subfamily K member 3)
- KCNK2 (potassium two pore domain channel subfamily K member 2)
- GLRB (glycine receptor beta)
- KCNK10 (potassium two pore domain channel subfamily K member 10)
- GRIA1 (glutamate ionotropic receptor AMPA type subunit 1)
- GABRA1 (gamma-aminobutyric acid type A receptor subunit alpha1)
- GABRQ (gamma-aminobutyric acid type A receptor subunit theta)
- GABRE (gamma-aminobutyric acid type A receptor subunit epsilon)
- GABRG1 (gamma-aminobutyric acid type A receptor subunit gamma1)
- GABRD (gamma-aminobutyric acid type A receptor subunit delta)
- GABRB3 (gamma-aminobutyric acid type A receptor subunit beta3)
- GABRB1 (gamma-aminobutyric acid type A receptor subunit beta1)
- GABRG2 (gamma-aminobutyric acid type A receptor subunit gamma2)
- GABRP (gamma-aminobutyric acid type A receptor subunit pi)
- GABRB2 (gamma-aminobutyric acid type A receptor subunit beta2)
- GABRG3 (gamma-aminobutyric acid type A receptor subunit gamma3)
- GABRA4 (gamma-aminobutyric acid type A receptor subunit alpha4)
- GABRA6 (gamma-aminobutyric acid type A receptor subunit alpha6)
- GABRA3 (gamma-aminobutyric acid type A receptor subunit alpha3)
- GABRA2 (gamma-aminobutyric acid type A receptor subunit alpha2)
- GABRA5 (gamma-aminobutyric acid type A receptor subunit alpha5)
